Gene list: ucp3
Species: Homo sapiens
Database: Harmonizome dataset GeneRIF Biological Term Annotations
Description: uncoupling protein 3 (mitochondrial, proton carrier). Mitochondrial uncoupling proteins (UCP) are members of the larger family of mitochondrial anion carrier proteins (MACP). UCPs separate oxidative phosphorylation from ATP synthesis with energy dissipated as heat, also referred to as the mitochondrial proton leak. UCPs facilitate the transfer of anions from the inner to the outer mitochondrial membrane and the return transfer of protons from the outer to the inner mitochondrial membrane. They also reduce the mitochondrial membrane potential in mammalian cells. The different UCPs have tissue-specific expression; this gene is primarily expressed in skeletal muscle. This gene's protein product is postulated to protect mitochondria against lipid-induced oxidative stress. Expression levels of this gene increase when fatty acid supplies to mitochondria exceed their oxidation capacity and the protein enables the export of fatty acids from mitochondria. UCPs contain the three solcar protein domains typically found in MACPs. Two splice variants have been found for this gene.[provided by RefSeq, Nov 2008] (NCBI Entrez Gene Database, 7352)
Set type: biological term
Association: gene-biological term associations from literature-supported statements describing functions of genes
Measurement: association by literature curation

Genes (11):
ADRB1, ADRB3, IGF1, PPARG, PRKACA, SLC2A4, SRSF1, STC1, UCP2, UCP3, USP3
